# HIRA (histone cell cycle regulator) (part 3 of 6)

Organism: Homo sapiens
Source: GTRD 20.06
Method: at least one ChIP-seq meta-cluster of the factor in the promoter, -1000 to +100 bp from the transcription start site

Bound genes, continued:
ENSG00000251537, ENSG00000251539, ENSG00000251604, ENSG00000251661, ENSG00000251682, ENSG00000251735, ENSG00000251775, ENSG00000252139, ENSG00000252211, ENSG00000252284, ENSG00000252850, ENSG00000253102, ENSG00000253125, ENSG00000253133, ENSG00000253181, ENSG00000253227, ENSG00000253257, ENSG00000253320, ENSG00000253330, ENSG00000253395, ENSG00000253477, ENSG00000253549, ENSG00000253552, ENSG00000253553, ENSG00000253563,
ENSG00000253582, ENSG00000253603, ENSG00000253618, ENSG00000253633, ENSG00000253688, ENSG00000253695, ENSG00000253720, ENSG00000253798, ENSG00000253865, ENSG00000253893, ENSG00000253993, ENSG00000254013, ENSG00000254023, ENSG00000254314, ENSG00000254332, ENSG00000254333, ENSG00000254348, ENSG00000254418, ENSG00000254481, ENSG00000254483, ENSG00000254554, ENSG00000254635, ENSG00000254678, ENSG00000254692, ENSG00000254706,
ENSG00000254719, ENSG00000254727, ENSG00000254732, ENSG00000254733, ENSG00000254762, ENSG00000254779, ENSG00000254855, ENSG00000254860, ENSG00000254929, ENSG00000254935, ENSG00000254973, ENSG00000254979, ENSG00000255045, ENSG00000255050, ENSG00000255054, ENSG00000255073, ENSG00000255094, ENSG00000255121, ENSG00000255123, ENSG00000255136, ENSG00000255139, ENSG00000255145, ENSG00000255182, ENSG00000255198, ENSG00000255234,
ENSG00000255236, ENSG00000255254, ENSG00000255267, ENSG00000255292, ENSG00000255326, ENSG00000255330, ENSG00000255390, ENSG00000255400, ENSG00000255432, ENSG00000255439, ENSG00000255443, ENSG00000255507, ENSG00000255508, ENSG00000255513, ENSG00000255517, ENSG00000255568, ENSG00000255606, ENSG00000255642, ENSG00000255663, ENSG00000255700, ENSG00000255730, ENSG00000255835, ENSG00000255864, ENSG00000255872, ENSG00000255916,
ENSG00000255921, ENSG00000255947, ENSG00000255949, ENSG00000255951, ENSG00000255966, ENSG00000256028, ENSG00000256030, ENSG00000256083, ENSG00000256196, ENSG00000256206, ENSG00000256221, ENSG00000256292, ENSG00000256377, ENSG00000256500, ENSG00000256514, ENSG00000256540, ENSG00000256566, ENSG00000256591, ENSG00000256594, ENSG00000256632, ENSG00000256646, ENSG00000256717, ENSG00000256742, ENSG00000256790, ENSG00000256825,
ENSG00000256861, ENSG00000256902, ENSG00000256913, ENSG00000256950, ENSG00000256966, ENSG00000257065, ENSG00000257129, ENSG00000257135, ENSG00000257155, ENSG00000257199, ENSG00000257252, ENSG00000257303, ENSG00000257327, ENSG00000257345, ENSG00000257379, ENSG00000257390, ENSG00000257433, ENSG00000257477, ENSG00000257488, ENSG00000257489, ENSG00000257531, ENSG00000257582, ENSG00000257718, ENSG00000257725, ENSG00000257800,
ENSG00000257839, ENSG00000257921, ENSG00000257953, ENSG00000258017, ENSG00000258026, ENSG00000258048, ENSG00000258077, ENSG00000258082, ENSG00000258101, ENSG00000258130, ENSG00000258159, ENSG00000258186, ENSG00000258215, ENSG00000258285, ENSG00000258290, ENSG00000258311, ENSG00000258325, ENSG00000258457, ENSG00000258503, ENSG00000258507, ENSG00000258529, ENSG00000258539, ENSG00000258568, ENSG00000258569, ENSG00000258571,
ENSG00000258611, ENSG00000258633, ENSG00000258653, ENSG00000258655, ENSG00000258658, ENSG00000258666, ENSG00000258674, ENSG00000258677, ENSG00000258691, ENSG00000258704, ENSG00000258711, ENSG00000258777, ENSG00000258788, ENSG00000258790, ENSG00000258793, ENSG00000258881, ENSG00000258915, ENSG00000258924, ENSG00000258957, ENSG00000258959, ENSG00000258967, ENSG00000258982, ENSG00000258999, ENSG00000259003, ENSG00000259053,
ENSG00000259060, ENSG00000259066, ENSG00000259080, ENSG00000259088, ENSG00000259098, ENSG00000259099, ENSG00000259115, ENSG00000259132, ENSG00000259164, ENSG00000259171, ENSG00000259196, ENSG00000259215, ENSG00000259217, ENSG00000259238, ENSG00000259269, ENSG00000259275, ENSG00000259287, ENSG00000259316, ENSG00000259319, ENSG00000259342, ENSG00000259347, ENSG00000259348, ENSG00000259349, ENSG00000259409, ENSG00000259413,
ENSG00000259424, ENSG00000259461, ENSG00000259467, ENSG00000259475, ENSG00000259489, ENSG00000259498, ENSG00000259564, ENSG00000259577, ENSG00000259592, ENSG00000259595, ENSG00000259603, ENSG00000259621, ENSG00000259642, ENSG00000259685, ENSG00000259687, ENSG00000259717, ENSG00000259775, ENSG00000259788, ENSG00000259826, ENSG00000259827, ENSG00000259843, ENSG00000259863, ENSG00000259867, ENSG00000259943, ENSG00000259953,
ENSG00000259970, ENSG00000259984, ENSG00000260000, ENSG00000260005, ENSG00000260007, ENSG00000260018, ENSG00000260081, ENSG00000260093, ENSG00000260101, ENSG00000260148, ENSG00000260156, ENSG00000260170, ENSG00000260173, ENSG00000260213, ENSG00000260219, ENSG00000260233, ENSG00000260274, ENSG00000260285, ENSG00000260308, ENSG00000260342, ENSG00000260350, ENSG00000260352, ENSG00000260404, ENSG00000260430, ENSG00000260443,
ENSG00000260455, ENSG00000260475, ENSG00000260493, ENSG00000260498, ENSG00000260519, ENSG00000260526, ENSG00000260537, ENSG00000260549, ENSG00000260565, ENSG00000260572, ENSG00000260608, ENSG00000260641, ENSG00000260650, ENSG00000260657, ENSG00000260669, ENSG00000260685, ENSG00000260714, ENSG00000260729, ENSG00000260735, ENSG00000260742, ENSG00000260778, ENSG00000260803, ENSG00000260806, ENSG00000260874, ENSG00000260892,
ENSG00000260899, ENSG00000260910, ENSG00000260924, ENSG00000260927, ENSG00000260944, ENSG00000260976, ENSG00000260992, ENSG00000261002, ENSG00000261029, ENSG00000261067, ENSG00000261071, ENSG00000261145, ENSG00000261147, ENSG00000261202, ENSG00000261220, ENSG00000261226, ENSG00000261227, ENSG00000261259, ENSG00000261348, ENSG00000261349, ENSG00000261420, ENSG00000261423, ENSG00000261427, ENSG00000261431, ENSG00000261459,
ENSG00000261575, ENSG00000261614, ENSG00000261717, ENSG00000261719, ENSG00000261727, ENSG00000261730, ENSG00000261759, ENSG00000261804, ENSG00000261832, ENSG00000261884, ENSG00000261886, ENSG00000261915, ENSG00000262001, ENSG00000262008, ENSG00000262097, ENSG00000262099, ENSG00000262304, ENSG00000262352, ENSG00000262408, ENSG00000262481, ENSG00000262560, ENSG00000262587, ENSG00000262633, ENSG00000262660, ENSG00000262670,
ENSG00000262703, ENSG00000262728, ENSG00000262791, ENSG00000262810, ENSG00000262831, ENSG00000262879, ENSG00000262880, ENSG00000262903, ENSG00000262953, ENSG00000263020, ENSG00000263063, ENSG00000263146, ENSG00000263212, ENSG00000263293, ENSG00000263307, ENSG00000263345, ENSG00000263370, ENSG00000263453, ENSG00000263585, ENSG00000263620, ENSG00000263627, ENSG00000263648, ENSG00000263682, ENSG00000263709, ENSG00000263873,
ENSG00000263884, ENSG00000263934, ENSG00000263958, ENSG00000263963, ENSG00000264057, ENSG00000264070, ENSG00000264148, ENSG00000264300, ENSG00000264538, ENSG00000264545, ENSG00000264589, ENSG00000264714, ENSG00000264772, ENSG00000264834, ENSG00000264920, ENSG00000265008, ENSG00000265179, ENSG00000265257, ENSG00000265342, ENSG00000265401, ENSG00000265451, ENSG00000265460, ENSG00000265690, ENSG00000265798, ENSG00000265818,
ENSG00000265982, ENSG00000266036, ENSG00000266086, ENSG00000266101, ENSG00000266120, ENSG00000266441, ENSG00000266473, ENSG00000266486, ENSG00000266501, ENSG00000266673, ENSG00000266824, ENSG00000266865, ENSG00000266891, ENSG00000266929, ENSG00000266950, ENSG00000266955, ENSG00000266959, ENSG00000266969, ENSG00000267002, ENSG00000267048, ENSG00000267059, ENSG00000267063, ENSG00000267082, ENSG00000267129, ENSG00000267168,
ENSG00000267170, ENSG00000267174, ENSG00000267179, ENSG00000267188, ENSG00000267191, ENSG00000267261, ENSG00000267268, ENSG00000267278, ENSG00000267280, ENSG00000267282, ENSG00000267299, ENSG00000267314, ENSG00000267321, ENSG00000267322, ENSG00000267334, ENSG00000267336, ENSG00000267340, ENSG00000267348, ENSG00000267395, ENSG00000267416, ENSG00000267417, ENSG00000267422, ENSG00000267436, ENSG00000267446, ENSG00000267475,
ENSG00000267477, ENSG00000267512, ENSG00000267519, ENSG00000267530, ENSG00000267552, ENSG00000267570, ENSG00000267582, ENSG00000267590, ENSG00000267597, ENSG00000267598, ENSG00000267640, ENSG00000267642, ENSG00000267653, ENSG00000267662, ENSG00000267737, ENSG00000267740, ENSG00000267750, ENSG00000267751, ENSG00000267764, ENSG00000267794, ENSG00000267852, ENSG00000267858, ENSG00000267905, ENSG00000268061, ENSG00000268083,
ENSG00000268107, ENSG00000268133, ENSG00000268148, ENSG00000268149, ENSG00000268173, ENSG00000268186, ENSG00000268230, ENSG00000268266, ENSG00000268295, ENSG00000268336, ENSG00000268364, ENSG00000268379, ENSG00000268473, ENSG00000268614, ENSG00000268729, ENSG00000268744, ENSG00000268750, ENSG00000268751, ENSG00000268790, ENSG00000268797, ENSG00000268858, ENSG00000268869, ENSG00000268889, ENSG00000268942, ENSG00000268995,
ENSG00000269014, ENSG00000269019, ENSG00000269026, ENSG00000269032, ENSG00000269038, ENSG00000269054, ENSG00000269110, ENSG00000269145, ENSG00000269151, ENSG00000269242, ENSG00000269303, ENSG00000269352, ENSG00000269388, ENSG00000269403, ENSG00000269469, ENSG00000269471, ENSG00000269473, ENSG00000269514, ENSG00000269533, ENSG00000269547, ENSG00000269590, ENSG00000269667, ENSG00000269680, ENSG00000269737, ENSG00000269859,
ENSG00000269921, ENSG00000269939, ENSG00000269961, ENSG00000269968, ENSG00000270024, ENSG00000270069, ENSG00000270084, ENSG00000270177, ENSG00000270316, ENSG00000270332, ENSG00000270344, ENSG00000270412, ENSG00000270419, ENSG00000270427, ENSG00000270441, ENSG00000270504, ENSG00000270562, ENSG00000270604, ENSG00000270673, ENSG00000270705, ENSG00000270714, ENSG00000270754, ENSG00000270761, ENSG00000270775, ENSG00000270804,
ENSG00000270839, ENSG00000270872, ENSG00000270876, ENSG00000270892, ENSG00000270897, ENSG00000270966, ENSG00000270982, ENSG00000271002, ENSG00000271040, ENSG00000271086, ENSG00000271119, ENSG00000271192, ENSG00000271200, ENSG00000271215, ENSG00000271220, ENSG00000271315, ENSG00000271335, ENSG00000271361, ENSG00000271365, ENSG00000271380, ENSG00000271443, ENSG00000271474, ENSG00000271538, ENSG00000271576, ENSG00000271581,
ENSG00000271680, ENSG00000271711, ENSG00000271727, ENSG00000271741, ENSG00000271784, ENSG00000271853, ENSG00000271855, ENSG00000271857, ENSG00000271880, ENSG00000271888, ENSG00000271938, ENSG00000271949, ENSG00000271980, ENSG00000271991, ENSG00000272078, ENSG00000272081, ENSG00000272086, ENSG00000272104, ENSG00000272139, ENSG00000272145, ENSG00000272146, ENSG00000272154, ENSG00000272172, ENSG00000272192, ENSG00000272195,
ENSG00000272205, ENSG00000272250, ENSG00000272269, ENSG00000272273, ENSG00000272277, ENSG00000272282, ENSG00000272407, ENSG00000272410, ENSG00000272459, ENSG00000272476, ENSG00000272502, ENSG00000272523, ENSG00000272524, ENSG00000272525, ENSG00000272556, ENSG00000272562, ENSG00000272617, ENSG00000272645, ENSG00000272647, ENSG00000272657, ENSG00000272661, ENSG00000272662, ENSG00000272663, ENSG00000272677, ENSG00000272679,
ENSG00000272693, ENSG00000272721, ENSG00000272734, ENSG00000272741, ENSG00000272752, ENSG00000272772, ENSG00000272815, ENSG00000272822, ENSG00000272853, ENSG00000272869, ENSG00000272884, ENSG00000272888, ENSG00000272894, ENSG00000272911, ENSG00000272916, ENSG00000272931, ENSG00000272933, ENSG00000272967, ENSG00000272969, ENSG00000272980, ENSG00000272994, ENSG00000273004, ENSG00000273015, ENSG00000273025, ENSG00000273047,
ENSG00000273049, ENSG00000273062, ENSG00000273066, ENSG00000273084, ENSG00000273088, ENSG00000273106, ENSG00000273129, ENSG00000273137, ENSG00000273154, ENSG00000273167, ENSG00000273179, ENSG00000273184, ENSG00000273189, ENSG00000273217, ENSG00000273249, ENSG00000273269, ENSG00000273270, ENSG00000273297, ENSG00000273341, ENSG00000273345, ENSG00000273432, ENSG00000273472, ENSG00000273512, ENSG00000273537, ENSG00000273571,
ENSG00000273596, ENSG00000273623, ENSG00000273654, ENSG00000273674, ENSG00000273724, ENSG00000273734, ENSG00000273784, ENSG00000273961, ENSG00000274272, ENSG00000274310, ENSG00000274396, ENSG00000274605, ENSG00000274717, ENSG00000274760, ENSG00000274798, ENSG00000274845, ENSG00000274864, ENSG00000274874, ENSG00000274884, ENSG00000274915, ENSG00000274922, ENSG00000274934, ENSG00000274949, ENSG00000275038, ENSG00000275130,
ENSG00000275198, ENSG00000275294, ENSG00000275328, ENSG00000275372, ENSG00000275468, ENSG00000275559, ENSG00000275630, ENSG00000275645, ENSG00000275646, ENSG00000275674, ENSG00000275675, ENSG00000275693, ENSG00000275871, ENSG00000275945, ENSG00000275948, ENSG00000276087, ENSG00000276089, ENSG00000276107, ENSG00000276141, ENSG00000276185, ENSG00000276229, ENSG00000276302, ENSG00000276496, ENSG00000276538, ENSG00000276609,
ENSG00000276680, ENSG00000276718, ENSG00000276771, ENSG00000276784, ENSG00000276873, ENSG00000276991, ENSG00000277041, ENSG00000277056, ENSG00000277108, ENSG00000277112, ENSG00000277188, ENSG00000277192, ENSG00000277427, ENSG00000277444, ENSG00000277460, ENSG00000277511, ENSG00000277524, ENSG00000277553, ENSG00000277576, ENSG00000277583, ENSG00000277599, ENSG00000277602, ENSG00000277694, ENSG00000277764, ENSG00000277782,
ENSG00000277809, ENSG00000277830, ENSG00000277922, ENSG00000277967, ENSG00000277981, ENSG00000277986, ENSG00000278013, ENSG00000278020, ENSG00000278050, ENSG00000278144, ENSG00000278324, ENSG00000278334, ENSG00000278388, ENSG00000278404, ENSG00000278499, ENSG00000278592, ENSG00000278621, ENSG00000278643, ENSG00000278773, ENSG00000278822, ENSG00000278863, ENSG00000278865, ENSG00000278887, ENSG00000278896, ENSG00000278901,
ENSG00000278905, ENSG00000278915, ENSG00000278922, ENSG00000278934, ENSG00000278941, ENSG00000278952, ENSG00000278957, ENSG00000278966, ENSG00000278967, ENSG00000278982, ENSG00000278993, ENSG00000278997, ENSG00000278999, ENSG00000279004, ENSG00000279009, ENSG00000279031, ENSG00000279035, ENSG00000279048, ENSG00000279069, ENSG00000279086, ENSG00000279093, ENSG00000279114, ENSG00000279117, ENSG00000279119, ENSG00000279123,
ENSG00000279140, ENSG00000279152, ENSG00000279161, ENSG00000279164, ENSG00000279166, ENSG00000279174, ENSG00000279183, ENSG00000279198, ENSG00000279204, ENSG00000279235, ENSG00000279243, ENSG00000279257, ENSG00000279259, ENSG00000279265, ENSG00000279277, ENSG00000279283, ENSG00000279284, ENSG00000279296, ENSG00000279306, ENSG00000279320, ENSG00000279322, ENSG00000279329, ENSG00000279340, ENSG00000279362, ENSG00000279363,
ENSG00000279369, ENSG00000279393, ENSG00000279401, ENSG00000279407, ENSG00000279414, ENSG00000279422, ENSG00000279437, ENSG00000279443, ENSG00000279450, ENSG00000279473, ENSG00000279487, ENSG00000279491, ENSG00000279504, ENSG00000279539, ENSG00000279569, ENSG00000279576, ENSG00000279584, ENSG00000279590, ENSG00000279599, ENSG00000279602, ENSG00000279605, ENSG00000279611, ENSG00000279613, ENSG00000279617, ENSG00000279630,
ENSG00000279641, ENSG00000279673, ENSG00000279689, ENSG00000279691, ENSG00000279692, ENSG00000279696, ENSG00000279713, ENSG00000279725, ENSG00000279753, ENSG00000279771, ENSG00000279781, ENSG00000279785, ENSG00000279790, ENSG00000279799, ENSG00000279809, ENSG00000279821, ENSG00000279827, ENSG00000279861, ENSG00000279865, ENSG00000279879, ENSG00000279884, ENSG00000279901, ENSG00000279906, ENSG00000279925, ENSG00000279964,
ENSG00000279979, ENSG00000279986, ENSG00000280028, ENSG00000280040, ENSG00000280042, ENSG00000280046, ENSG00000280050, ENSG00000280060, ENSG00000280129, ENSG00000280132, ENSG00000280151, ENSG00000280152, ENSG00000280154, ENSG00000280155, ENSG00000280161, ENSG00000280163, ENSG00000280168, ENSG00000280177, ENSG00000280186, ENSG00000280187, ENSG00000280211, ENSG00000280222, ENSG00000280231, ENSG00000280233, ENSG00000280239,
ENSG00000280248, ENSG00000280265, ENSG00000280277, ENSG00000280302, ENSG00000280303, ENSG00000280304, ENSG00000280311, ENSG00000280326, ENSG00000280331, ENSG00000280333, ENSG00000280351, ENSG00000280363, ENSG00000280407, ENSG00000280414, ENSG00000280416, ENSG00000280426, ENSG00000280429, ENSG00000280440, ENSG00000280530, ENSG00000280537, ENSG00000280560, ENSG00000280571, ENSG00000280607, ENSG00000280671, ENSG00000280675,
ENSG00000280852, ENSG00000280890, ENSG00000280893, ENSG00000281010, ENSG00000281162, ENSG00000281311, ENSG00000281325, ENSG00000281348, ENSG00000281501, ENSG00000281527, ENSG00000281548, ENSG00000281620, ENSG00000281769, ENSG00000281808, ENSG00000281880, ENSG00000281937, ENSG00000281955, ENSG00000282206, ENSG00000282413, ENSG00000282501, ENSG00000282508, ENSG00000282527, ENSG00000282682, ENSG00000282827, ENSG00000282836,
ENSG00000282840, ENSG00000282933, ENSG00000282988, ENSG00000282995, ENSG00000283064, ENSG00000283108, ENSG00000283141, ENSG00000283151, ENSG00000283179, ENSG00000283189, ENSG00000283196, ENSG00000283201, ENSG00000283208, ENSG00000283224, ENSG00000283233, ENSG00000283263, ENSG00000283299, ENSG00000283321, ENSG00000283332, ENSG00000283411, ENSG00000283485, ENSG00000283515, ENSG00000283529, ENSG00000283549, ENSG00000283563,
ENSG00000283580, ENSG00000283590, ENSG00000283618, ENSG00000283657, ENTPD1-AS1, ENTPD3-AS1, ENTPD4, ENTPD5, ENTPD6, ENTPD7, ENTR1, ENTREP2, ENTREP3, ENY2, EOGT, EOLA1, EOLA2, EOLA2-DT, EP300, EP300-AS1, EP400, EP400P1, EPAS1, EPB41, EPB41L1,
EPB41L2, EPB41L3, EPB41L4A, EPB42, EPC1, EPC1-AS1, EPC2, EPCIP-AS1, EPDR1, EPG5, EPHA1, EPHA10, EPHA2, EPHA3, EPHA4, EPHA5, EPHA5-AS1, EPHA8, EPHB1, EPHB3, EPHB4, EPHX1, EPHX3, EPIST, EPM2A,
EPM2A-DT, EPM2AIP1, EPN1, EPOR, EPRS1, EPS15-AS1, EPS15L1, EPS8, EPS8L1, EPS8L2, EPSTI1, ERAL1, ERAP1, ERAP2, ERBB2, ERBB3, ERBIN, ERC1, ERCC1, ERCC2, ERCC3, ERCC4, ERCC5, ERCC6, ERCC6L,
ERCC6L2, ERCC6L2-AS1, ERCC8, EREG, ERF, ERFE, ERFL, ERG, ERGIC1, ERGIC2, ERGIC3, ERH, ERI1, ERI2, ERICH1, ERICH6-AS1, ERLEC1, ERLIN1, ERLIN2, ERLN, ERMAP, ERMARD, ERMP1, ERN1, ERN2,
ERO1A, ERP29, ERP44, ERRFI1, ERV3-1, ERVK3-1, ERVMER34-1, ESAM, ESAM-AS1, ESCO1, ESCO2, ESD, ESPL1, ESR2, ESRP1, ESRP2, ESRRA, ESRRB, ESRRG, ESX1, ESYT1, ESYT2, ESYT3, ETAA1, ETF1,
ETFA, ETFB, ETFBKMT, ETFDH, ETFRF1, ETHE1, ETNK1, ETNK1-DT, ETNK2, ETS1, ETS2, ETV1, ETV2, ETV3, ETV4, ETV5, ETV6, ETV7, EVA1A, EVA1B, EVA1C, EVC, EVC2, EVI2B, EVI5,
EVL, EVX1, EVX1-AS, EWSAT1, EWSR1, EXD1, EXD2, EXO1, EXO5, EXOC1, EXOC2, EXOC3, EXOC3L4, EXOC4, EXOC5, EXOC6, EXOC6B, EXOC7, EXOC8, EXOG, EXOSC1, EXOSC10, EXOSC2, EXOSC3, EXOSC4,
EXOSC5, EXOSC6, EXOSC7, EXOSC8, EXOSC9, EXT1, EXTL2, EXTL3, EXTL3-AS1, EYA1, EYA2, EYA3, EYA4, EYS, EZH1, EZH2, EZR, EZR-AS1, F10, F11R, F12, F2R, F2RL1, F3, F7,
FAABTP, FAAP100, FAAP20, FAAP24, FABP3, FABP5, FABP5P3, FABP5P5, FADS1, FADS2, FAF1, FAHD1, FAIM2, FALEC, FAM107A, FAM107B, FAM110A, FAM111A, FAM111A-DT, FAM114A1, FAM117A, FAM117B, FAM120A, FAM120AOS, FAM120B,
FAM120C, FAM124A, FAM131A, FAM131B, FAM131B-AS2, FAM133B, FAM133GP, FAM135A, FAM135A-AS1, FAM135B, FAM138E, FAM13A, FAM149B1, FAM151B, FAM151B-DT, FAM153A, FAM153CP, FAM161A, FAM161B, FAM162A, FAM163A, FAM167A, FAM167B, FAM168A, FAM168B,
FAM169A, FAM169BP, FAM174A, FAM174A-DT, FAM174B, FAM174C, FAM180A, FAM184A, FAM185A, FAM186A, FAM187A, FAM193A, FAM193B, FAM204A, FAM20C, FAM216A, FAM217B, FAM219A, FAM219B, FAM220A, FAM221A, FAM222A, FAM222B, FAM227A, FAM227B,
FAM228B, FAM229A, FAM229B, FAM234A, FAM234B, FAM24B, FAM3A, FAM3B, FAM3C, FAM41C, FAM43A, FAM47A, FAM50A, FAM50B, FAM53A, FAM53B, FAM76B, FAM78A, FAM81A, FAM86B1, FAM86B3P, FAM86C1P, FAM86DP, FAM86MP, FAM87B,
FAM89B, FAM8A1, FAM90A8P, FAM99B, FAN1, FANCA, FANCB, FANCD2, FANCE, FANCG, FANCI, FANCM, FANK1, FANK1-AS1, FAP, FAR2P3, FARP1, FARP2, FARS2, FARS2-AS2, FAS, FASLG, FASN, FASTK, FASTKD1,
FASTKD2, FASTKD4, FAT1, FAT4, FAU, FAUP4, FAXC, FBF1, FBH1, FBLIM1, FBLL1, FBLN1, FBLN5, FBLN7, FBN1, FBN1-DT, FBN2, FBRS, FBRSL1, FBXL12, FBXL13, FBXL14, FBXL16, FBXL17, FBXL18,
FBXL19, FBXL19-AS1, FBXL20, FBXL22, FBXL3, FBXL5, FBXL6, FBXL7, FBXL8, FBXL9P, FBXO10, FBXO11, FBXO15, FBXO17, FBXO21, FBXO22, FBXO24, FBXO27, FBXO28, FBXO3, FBXO30, FBXO31, FBXO32, FBXO33, FBXO34,
FBXO34-AS1, FBXO38, FBXO39, FBXO4, FBXO43, FBXO44, FBXO45, FBXO47, FBXO5, FBXO6, FBXO7, FBXO8, FBXO9, FBXW11, FBXW2, FBXW4, FBXW5, FBXW7, FBXW9, FCER1G, FCF1, FCGRT, FCHO2, FCHSD2, FCRLB,
FDFT1, FDX2, FDXACB1, FDXR, FECH, FEM1B, FEN1, FENDRR, FER, FER1L4, FERMT2, FERMT3, FERRY3, FES, FEZF1, FEZF1-AS1, FGD1, FGD4, FGD5-AS1, FGD5P1, FGD6, FGF1, FGF11, FGF12, FGF13,
FGF13-AS1, FGF14, FGF18, FGF2, FGF20, FGF4, FGF5, FGF7, FGF9, FGFBP3-AS1, FGFR1, FGFR1OP2, FGFR2, FGFR4, FGFRL1, FHAD1, FHDC1, FHIP1A, FHIP1A-DT, FHIP1B, FHIP2A, FHIP2B, FHL1P1, FHL2, FHL3,
FHOD1, FHOD3, FIBCD1, FIBP, FIG4, FIGLA, FIGN, FIGNL1, FILIP1, FILIP1L, FIRRM, FIS1, FIZ1, FJX1, FKBP10, FKBP11, FKBP14, FKBP15, FKBP1B, FKBP2, FKBP3, FKBP4, FKBP5, FKBP7, FKBP8,
FKBP9, FKBPL, FKRP, FKTN, FKTN-AS1, FLAD1, FLCN, FLI1, FLII, FLJ13224, FLJ30679, FLJ38576, FLNA, FLNB, FLNB-AS1, FLNC, FLNC-AS1, FLOT1, FLOT2, FLRT2, FLRT2-AS1, FLRT3, FLT3LG, FLVCR1, FLVCR1-DT,
FLYWCH2, FMC1, FMC1-LUC7L2, FMN1, FMN2, FMNL2, FMNL3, FMO5, FN1, FN3K, FN3KRP, FNBP1, FNBP4, FNDC1-IT1, FNDC3A, FNDC3B, FNDC4, FNDC5, FNIP1, FNIP2, FNTA, FO704657.1, FOCAD, FOCAD-AS1, FOLH1,
FOS, FOSB, FOSL1, FOSL2, FOSL2-AS1, FOXA1, FOXA2, FOXA3, FOXB1, FOXC1, FOXC2, FOXD1, FOXD3, FOXD3-AS1, FOXF1, FOXI1, FOXI2, FOXI3, FOXJ2, FOXK1, FOXK2, FOXL1, FOXL2NB, FOXM1, FOXN1,
FOXN2, FOXN3, FOXN3-AS1, FOXO1B, FOXO3, FOXP1, FOXP2, FOXP4, FOXP4-AS1, FOXQ1, FOXRED1, FPGS, FRA10AC1, FRAS1, FRAT1, FREY1, FRG1, FRG1-DT, FRG1HP, FRG2KP, FRMD4A, FRMD4B, FRMD5, FRMD6, FRMD6-AS1,
FRMD8, FRMPD4, FRRS1, FRS2, FRS3, FRY, FSAF1, FSCN1, FSCN2, FSD1, FSD1L, FSIP1, FSIP2, FST, FSTL1, FSTL3, FSTL4, FSTL5, FTCD, FTCDNL1, FTH1, FTHL17, FTHL18P, FTL, FTO,
FTSJ3, FTX, FUBP1, FUBP3, FUOM, FURIN, FUS, FUT8, FUZ, FXN, FXR1, FXYD1, FXYD5, FYCO1, FYN, FYTTD1, FZD3, FZD4, FZD4-DT, FZD5, FZD6, FZD7, FZD8, FZR1, G2E3,
G3BP1, G3BP2, G6PC3, G6PD, GAA, GAB1, GAB2, GABARAP, GABARAPL1, GABARAPL2, GABBR1, GABBR2, GABPA, GABPB1, GABPB2, GABRA2, GABRA5, GABRB3, GACAT2, GAD1, GAD2, GADD45A, GADD45B, GADD45G, GADD45GIP1,
GAK, GAL3ST1, GAL3ST4, GALE, GALK1, GALK2, GALM, GALNS, GALNT1, GALNT10, GALNT11, GALNT12, GALNT13, GALNT14, GALNT15, GALNT17, GALNT2, GALNT3, GALNT5, GALNT6, GALNT7, GALNT7-DT, GALNT9, GALNTL6, GALR1,
GALT, GAMT, GAN, GANAB, GANC, GAPDH, GAR1, GAR1-DT, GAREM1, GARIN5A, GARIN5B, GARNL3, GARS1, GART, GAS1, GAS1RR, GAS2, GAS2L1, GAS2L3, GAS5, GAS6, GAS6-DT, GAS7, GASK1A, GASK1B,
GASK1B-AS1, GATA2, GATA3, GATA3-AS1, GATA4, GATA5, GATA6, GATA6-AS1, GATAD2A, GATAD2B, GATC, GATD1, GATD1-DT, GBA1, GBA1LP, GBA2, GBE1, GBF1, GBX2, GCA, GCAT, GCAWKR, GCC2, GCC2-AS1, GCDH,
GCFC2, GCGR, GCH1, GCHFR, GCK, GCLC, GCLM, GCN1, GCNT1, GCNT2, GCOM1, GCSAML, GDAP1, GDAP2, GDE1, GDF10, GDF15, GDF5, GDF9, GDI1, GDI2, GDNF, GDPD3, GDPD4, GDPGP1,
GEM, GEMIN2, GEMIN4, GEMIN6, GEMIN8, GEN1, GET3, GET4, GFAP, GFER, GFI1B, GFM1, GFOD1, GFOD2, GFPT1, GFPT2, GFRA1, GFRA2, GFUS, GGA1, GGA3, GGACT, GGCT, GGCX, GGH,
GGN, GGNBP2, GGPS1, GGT1, GGT5, GGT7, GHET1, GHR, GHRHR, GHSR, GID4, GID8, GIGYF2, GIN1, GINS1, GINS2, GINS3, GINS4, GIPC2, GIPR, GIT1, GIT2, GJA3, GJC1, GJD4-AS1,
GK, GK5, GKAP1, GLA, GLB1, GLB1L, GLB1L3, GLCCI1, GLCE, GLDN, GLE1, GLG1, GLI1, GLI2, GLI3, GLI4, GLIDR, GLIPR1, GLIPR1L2, GLIPR2, GLIS1, GLIS2, GLIS2-AS1, GLIS3, GLMN,
GLMP, GLOD4, GLP2R, GLRA3, GLRB, GLRX, GLRX2, GLRX3, GLRX5, GLS, GLS2, GLT8D1, GLT8D2, GLTC1, GLTPD2, GLUD1, GLUD1P2, GLUD1P3, GLUD2, GLUL, GLULP4, GLYATL1, GLYATL2, GLYCTK, GLYR1,
GMCL1, GMDS, GMDS-DT, GMEB2, GMIP, GMNC, GMNN, GMPPA, GMPPB, GMPR, GMPR2, GMPS, GNA13, GNA15-DT, GNAI1, GNAI2, GNAI3, GNAL, GNAQ, GNAS, GNAT2, GNB1, GNB1L, GNB2, GNB3,
GNB4, GNB5, GNE, GNG12, GNG12-AS1, GNG13, GNG2, GNG4, GNG5, GNL1, GNL2, GNL3, GNMT, GNPAT, GNPDA1, GNPNAT1, GNPTAB, GNPTG, GNRHR2, GNS, GOLGA1, GOLGA2, GOLGA3, GOLGA4, GOLGA4-AS1,
GOLGA5, GOLGA7, GOLGA8A, GOLGA8B, GOLGB1, GOLIM4, GOLM1, GOLM2, GOLPH3, GOLPH3L, GOLT1A, GOLT1B, GON4L, GON7, GOPC, GORAB, GORAB-AS1, GORASP1, GORASP2, GOSR1, GOSR2, GOT1, GOT1-DT, GOT2, GPAA1,
GPALPP1, GPAM, GPANK1, GPAT4, GPATCH11, GPATCH3, GPATCH4, GPATCH8, GPBAR1, GPBP1, GPBP1L1, GPC1-AS1, GPC2, GPCPD1, GPD1, GPD1L, GPD2, GPER1, GPHA2, GPHN, GPHRA, GPHRB, GPI, GPM6B, GPN1,
GPN2, GPN3, GPNMB, GPR107, GPR108, GPR12, GPR137, GPR139, GPR141, GPR143, GPR146, GPR157, GPR158-AS1, GPR160, GPR161, GPR162, GPR17, GPR176, GPR176-DT, GPR180, GPR183, GPR19, GPR199P, GPR27, GPR39,
GPR6, GPR63, GPR68, GPR83, GPR85, GPRASP1, GPRC5A, GPRC5B, GPRC5C, GPRC5D-AS1, GPRIN2, GPS1, GPS2, GPSM1, GPSM2, GPT, GPT2, GPX1, GPX3, GPX4, GPX7, GPX8, GRAMD1A, GRAMD1B, GRAMD1C,
GRAMD2A, GRAMD2B, GRB2, GREM1-AS1, GREM2, GRHL1, GRHL3, GRHPR, GRIA1, GRID1, GRID2, GRIK1-AS3, GRIN2A, GRIN2B, GRIN3B, GRINA, GRK1, GRK2, GRK4, GRK5, GRK6, GRM1, GRM6, GRM7, GRM8,
GRPEL1, GRPEL2, GRSF1, GRWD1, GS1-24F4.2, GSAP, GSDMD, GSDME, GSE1, GSE1-AS1, GSEC, GSG1L, GSG1L2, GSK3A, GSK3B, GSK3B-DT, GSN, GSN-AS1, GSPT1, GSPT2, GSS, GSTA4, GSTCD, GSTK1, GSTM2,
GSTM4, GSTO1, GSTO2, GSTP1, GSTZ1, GSX2, GTF2A1, GTF2A1-AS1, GTF2A2, GTF2B, GTF2E1, GTF2E2, GTF2F1, GTF2F2, GTF2H1, GTF2H3, GTF2H4, GTF2H5, GTF2I, GTF2I-AS1, GTF2IP12, GTF2IRD1P1, GTF2IRD2B, GTF3A, GTF3C1,
GTF3C2, GTF3C2-AS2, GTF3C5, GTF3C6, GTPBP1, GTPBP2, GTPBP3, GTPBP4, GTPBP8, GTSE1, GTSE1-DT, GTSF1, GUCD1, GUCY1A2, GUF1, GUK1, GULP1, GUSB, GUSBP1, GUSBP11, GUSBP2, GVQW3, GXYLT2, GYG1, GYG2,
GYPC, GYS1, GZF1, GZMM, H1-0, H1-1, H1-10, H1-2, H1-3, H1-4, H1-5, H1-9P, H2AC10P, H2AC11, H2AC12, H2AC13, H2AC14, H2AC15, H2AC16, H2AC17, H2AC20, H2AC21, H2AC25, H2AC4, H2AC6,
H2AC7, H2AC8, H2AJ, H2AZ1, H2AZ2, H2AZ2-DT, H2BC10, H2BC11, H2BC12, H2BC13, H2BC14, H2BC15, H2BC16P, H2BC17, H2BC18, H2BC20P, H2BC21, H2BC26, H2BC2P, H2BC3, H2BC4, H2BC5, H2BC6, H2BC7, H2BC8
